MECP2
Homo sapiens, miEAA, NPInter mature

microRNAs (8):
- hsa-miR-148b-3p
- hsa-miR-331-3p
- hsa-miR-148a-3p
- hsa-miR-888-3p
- hsa-miR-520f-3p
- hsa-miR-425-5p
- hsa-miR-152-3p
- hsa-miR-3074-3p
